Transcription factor: ZBTB39 (zinc finger and BTB domain containing 39)
Species: Homo sapiens
Database: ChEA3 tissue library, pancreas
Content: genes co-expressed with the factor in samples of this tissue

Co-expressed genes (300):
CCNJ IGF2BP1 PLEKHA8 TRIM24 USP22 PCDHB2 UBTD2 DIPK2A KDM6A MEX3C KDM5B MEX3A ZNF48 CDH2 CBX2 CAMSAP1 LRP6 ZKSCAN2 RBM15B AC104131.1 LAMA1 PCDHB5 FOXA1 WASF3 HIC2
AMOT NONO PCDHGB4 FBN3 COL4A6 ZBTB34 TGIF2 ZNF286A ZBED4 CTNND2 IREB2 NUAK1 GXYLT1 DPY19L3 FZD5 GLDC TMEM200C ADGRL2 ARL5B ADGRA3 SINHCAF ZNF740 PABPC4L NLGN4X GTF2IP4
TDG SMARCD1 AGO1 ACVR2B NRAS TMTC4 SOX11 STRIP1 DBN1 PRTG HTR1E UBFD1 CDH6 CRKL MVB12B AMER1 ZSCAN29 TCF12 PTPRG ZDHHC20 SMARCAD1 RIC1 ADAMTS16 ELAPOR2 C5
KDM3B TRIM71 SBK1 IGSF3 LIN28B ENTPD7 COL4A5 PTPN21 KIAA1191 RBM12 ARID3A CASK SMO FREM2 WEE1 RHOU LRIG3 AASS SPRING1 FRAS1 PCDHGA11 ARID3B TP53INP1 NNAT N4BP2
MYCL ZNF711 HNRNPA1 GRIP1 SP8 TET1 DSC2 FZD7 CLDN6 CKAP4 SCAF8 BCL7A LRRN1 KPNA3 SLC49A4 SCYL2 SNX30 IPO5P1 TESK2 CADM4 ZSCAN2 KDM4A EXOC7 PARD6G TEAD2
ARHGAP42 RAD23B PLPPR3 DCAF12L2 SLC2A3 GATA4 SPMIP5 FAM53C FIGNL2 MYH10 FGD1 HYCC1 CAMK2D E2F5 CHD8 HEPH ATXN7L3B KDM1A APOE SALL2 COL26A1 CAVIN4 DNMT3A MAPK6 LDHB
FAM89A PURG JADE3 TLE1P1 ZNF71 FZD2 CTPS2 ACSS3 ENAH FAM171A2 NDST1 CCNJL AMMECR1L WWC2 SERINC5 NR6A1 VWCE SMIM10L2A HNRNPK NIPSNAP1 CBX1 LIN28A CCDC117 FOXO3B KIAA1549
ADGRL3 LYPD6 CASTOR2 ASB7 LAPTM4B ROBO1 HNRNPA0 MFHAS1 CLDN19 MYCN STAM CTNNB1 RAPGEF2 SMARCC1 CBX5 GYG2 RTL9 CDK2 SLC19A2 ZNF629 LLGL1 STX3 GUCY1A2 MED13L EPHA6
IGDCC3 SP3 ALS2 QRICH1 PLCL1 GPR161 STK35 SMTNL2 RBFOX2 TMEM144 NUAK2 FLRT3 STK26 SELENOP ISX PCDHA10 VANGL1 SSC4D CD276 LAMB1 DPP10 VTN TET3 CSRNP2 SFPQ
PLAGL2 SCUBE3 WDFY1 DDX3X KEL BEND3 PLS3 SOX4 TMEM121B HMG20A PRKAB2 NHSL1 STIMATE B3GLCT CSNK2A1 CACHD1 KIAA0753 CASP3 LIN7A MSH6 NFYA OTX2 IGDCC4 PANK3 TMTC3
AC243790.1 TLCD4 EXOC6B ZNF792 ZNF260 PXDN PSPC1 RBM12B PTPRD RNF122 CECR2 RAP2C FNBP1L KAT14 ENC1 IDE BMF IFNLR1 ARHGAP42P2 CNOT6 TLE1 ZNF764 MSANTD3-TMEFF1 TUBB3 PGA5
CDK8 CNOT11 SLAIN1 F2RL1 ZNF354C LYPD1 ZCCHC3 VEZT MACROH2A2 YTHDF1 ZSCAN23 COL2A1 PPP2R3A AADAT SPTBN1 SERPINA11 ZBTB10 ADAMTS19 PAPSS1 TBL1XR1 FAM168B MEX3B DNMT3B ANOS1 UBE2R2
